# mmu-miR-598-3p

Organism: Mus musculus
Source: DIANA-TarBase v9

Targets supported by HITS-CLIP (1):
Pnisr
